Organism: Homo sapiens
Source: ChEA3 tissue library, muscle
Content: genes co-expressed with the factor in samples of this tissue

Co-expressed genes (300):
ADSS1, RNF123, IPO13, GAMT, PDK2, ST3GAL3, FHL3, NMNAT3, C19orf47, RTN2, CAMK2B, LRRC20, MAPK12, TCEA3, TMEM143, RAD23A, TMEM38A, RPUSD4, KCNJ12, CFAP46, TRIP10, ARAF, DUSP26, GMPR, ENO3,
UBAC1, DHRS7C, SHISA4, PLPP7, BTBD6, PGAM2, HAGH, PEBP4, FOXO4, SCN1B, DBNDD2, KIF1C, CBX7, HEXIM2, TFEB, NEURL1, FXYD1, DUSP13B, WDTC1, TMOD4, KCNJ11, PHKG1, RPL3L, UBE2D4, CNKSR1,
ARHGEF10L, ECSIT, KCNA7, PRKN, DENND4B, DNAJA3, KEAP1, FHOD1, CCDC69, OGDH, ASB12, SAMM50, CACNG6, FBXW4, RORC, DUSP29, IMPA2, ASB10, KCNS3, MYOZ3, ACADS, STK25, UQCRC1, EEF1A2, PPM1J,
PPP1R3F, DYRK1B, MAF1, MYOZ1, TECR, TNNI2, FITM1, EEPD1, COX7A1, PGM1, COX6A2, PPP1R1A, ACO2, LMO1, PYGM, ILRUN, RNF157, UBL4A, ART1, PGPEP1L, ANKRD23, RILP, SLC29A2, MYADML2, UCKL1,
ATG4D, PACSIN3, TCAP, ALDH1L1, CRAT, RXRA, MYLK2, CAMK2A, USP19, DCAF11, TMEM52, NLRX1, GOT2, MACROD1, C22orf39, THRA, KLHL38, ANK1, PLAAT1, SEMA6C, HHATL, IDH2, LRRC14B, COQ8A, PFKFB1,
TADA2B, HJV, P2RY2, DGLUCY, LDHD, FBP2, COQ9, DUSP3, DMTN, AKAP1, KCNT1, NDUFV1, TRIM7, ESRRA, TOM1, SLC25A11, PANK4, RPP25L, DVL1, TEF, NOL3, VPS4A, SLN, SYNPO, ASB16,
HDAC11, SEMA4D, CUTC, CACNG1, CAND2, MAOB, C3orf18, NDUFB10, UQCC1, ACADVL, STAT5B, SMCO1, SGCA, ATP2B2, RNF10, CYC1, MAPKAPK3, ADHFE1, RAF1, CCDC28B, TAFAZZIN, CNNM4, AMIGO1, MDH2, SETD3,
MRPL38, LSMEM1, VWA7, DCAF6, DCUN1D2, FASTK, TMEM201, PIP4K2B, TNNC2, CHRNA10, SMTNL2, MTFR1L, PARVB, GPD1, PEX5, MYBPC2, ATP2A1, GUCD1, CACNA2D3, CLIC5, SLC25A42, PERM1, FAM220A, ZNF784, CLCN1,
TRIM54, ORAI1, GYS1, PROB1, KBTBD12, PTP4A3, SLC37A4, TUBA8, CACNB1, TMEM94, SLC25A12, HADH, PMF1, DEXI, NDRG2, TRAPPC9, PRPF40B, KAT8, ALKBH5, CIROZ, ASB2, USP2, GPR157, MEF2D, SMTNL1,
YIPF7, CHCHD10, TLE2, NKAIN1, POLL, CLUH, SDHA, POU6F1, CLYBL, CPT1B, FAAH, SRRD, DNASE1L1, GKAP1, FLII, AIMP2, LBX1, ZBTB47, MAPT, RNF31, MIEF2, ACSS2, MFN2, HIF1AN, PFKM,
AGMAT, COQ10A, PHYH, TRPT1, PLCD4, SLC25A4, APOBEC2, LINGO4, CHCHD3, ST6GALNAC2, DCAF5, FEM1A, MAP3K10, UQCRFS1, ACHE, SH2B2, WDR62, CD38, MBP, DCAF8, SLC2A4, COX10, CKMT2, CIMIP2B, TRAP1,
FAM78B, CEP85, ENSA, CAMK2G, CASQ1, ALDH5A1, SGF29, MECR, TLE5, PRKAG3, NDUFS8, NECAB3, S100A1, FUNDC2, PLA2G4F, UBE2QL1, SYPL2, DUSP28, KLHDC3, RSAD1, EPM2A, MROH8, ACAD8, TBC1D17, SATB1

Transcription factor: ZNF76 (zinc finger protein 76)
